Set: Triglyceride metabolism
Species: Homo sapiens
Database: Harmonizome dataset Reactome Pathways 2024
Link: https://reactome.org/PathwayBrowser/#/R-HSA-8979227
Set type: pathway
Association: protein-pathway associations from curated pathways
Measurement: association by literature curation

Genes (38):
ABHD5, AGMO, CAV1, DGAT1, DGAT2, FABP1, FABP12, FABP2, FABP3, FABP4, FABP5, FABP6, FABP7, FABP9, GK, GK2, GK3, GPAM, GPAT2, GPD2, LIPE, LPIN1, LPIN2, LPIN3, MGLL,
MOGAT1, MOGAT2, MOGAT3, PLIN1, PLIN3, PNPLA4, PNPLA5, PPP1CA, PPP1CB, PPP1CC, PRKACA, PRKACB, PRKACG
